Thonzylamine H1-Antihistamine Action
Mus musculus, PathWhiz, Enrichment Map gene sets

Identifier: PW059696
Note: members projected from human orthologs

Genes (8):
Gnb1, Itpr1, Hrh1, Nfkb1, Prkcb, Gng2, Gnaq, Plcb1
